# occipital encephalocele

Organism: Homo sapiens
Source: GenCC gene-disease validity submissions

Genes (1):
- DACT1 (dishevelled binding antagonist of beta catenin 1): supportive (autosomal dominant, Orphanet) PMID:22610794

Identifier: MONDO:0017080
